Organism: Homo sapiens
Source: miEAA, NPInter mature

microRNAs (29):
- hsa-miR-371a-3p
- hsa-miR-31-5p
- hsa-miR-378f
- hsa-miR-488-3p
- hsa-miR-378a-5p
- hsa-miR-4319
- hsa-miR-423-5p
- hsa-miR-378e
- hsa-miR-494-3p
- hsa-miR-489-3p
- hsa-miR-378d
- hsa-miR-744-3p
- hsa-miR-542-3p
- hsa-miR-106b-3p
- hsa-miR-331-3p
- hsa-miR-125b-5p
- hsa-miR-25-3p
- hsa-miR-3184-3p
- hsa-miR-330-3p
- hsa-miR-328-3p
- hsa-miR-376c-3p
- hsa-miR-378c
- hsa-miR-422a
- hsa-miR-378b
- hsa-miR-6835-3p
- hsa-miR-27b-3p
- hsa-miR-378i
- hsa-miR-125a-3p
- hsa-miR-378h

microRNA set: RPS14
